ADAMTS17 (Homo sapiens): relations recorded in curated interaction databases

ADAMTS17 interacts with ADGRV1 (BioGRID) [PMID 33961781]; ATL3 (IntAct/BioGRID) [PMID 30021884]; C1QTNF7 (BioGRID) [PMID 33961781]; C1orf54 (BioGRID) [PMID 33961781]; CCL3 (BioGRID) [PMID 33961781]; CELSR2 (BioGRID) [PMID 33961781]; CEP164 (BioGRID) [PMID 33961781]; CUL1 (IntAct/BioGRID) [PMID 21145461]; FRAS1 (BioGRID) [PMID 33961781]; FREM2 (BioGRID) [PMID 33961781]; GAS6 (BioGRID) [PMID 33961781]; GPIHBP1 (BioGRID) [PMID 33961781]; HSPA1A (BioGRID) [PMID 33961781]; HSPA1B (BioGRID) [PMID 33961781]; HSPA7 (BioGRID) [PMID 33961781]; LIPK (BioGRID) [PMID 33961781]; N4BP2L2 (BioGRID) [PMID 33961781]; NOTCH2 (BioGRID) [PMID 33961781]; OS9 (BioGRID) [PMID 33961781]; PRKN (BioGRID) [PMID 35256949]; SCGB2A2 (BioGRID) [PMID 33961781]; TUBB1 (BioGRID) [PMID 33961781].